rno-miR-96-3p
Rattus norvegicus, miRDB v6.0

Method: targets predicted by MirTarget, scored from 50 to 100; a score above 80 is most likely real

Predicted targets, score 80 to 90 (24):
- Smim8 (small integral membrane protein 8)
- Stag1 (STAG1 cohesin complex component)
- Eif1ax (eukaryotic translation initiation factor 1A, X-linked)
- Pkia (cAMP-dependent protein kinase inhibitor alpha)
- Fam120a (family with sequence similarity 120 member A)
- Kpna3 (karyopherin subunit alpha 3)
- Chrna10 (cholinergic receptor nicotinic alpha 10 subunit)
- Ddx19a (DEAD-box helicase 19A)
- Gcnt1 (glucosaminyl (N-acetyl) transferase 1)
- Mbnl2 (muscleblind-like splicing regulator 2)
- Zmat4 (zinc finger, matrin type 4)
- Krit1 (KRIT1, ankyrin repeat containing)
- Cops2 (COP9 signalosome subunit 2)
- Tmem33 (transmembrane protein 33)
- Cd5l (Cd5 molecule-like)
- Ctnnd1 (catenin delta 1)
- Rag1 (recombination activating 1)
- Nipa1 (NIPA magnesium transporter 1)
- Nlrp1a (NLR family, pyrin domain containing 1A)
- Lamc1 (laminin subunit gamma 1)
- Trip12 (thyroid hormone receptor interactor 12)
- Strn3 (striatin 3)
- Hnrnpr (heterogeneous nuclear ribonucleoprotein R)
- Thap12 (THAP domain containing 12)

Predicted targets, score 90 to 100 (9):
- Lrrc49 (leucine rich repeat containing 49)
- Dipk2a (divergent protein kinase domain 2A)
- Gpatch4 (G patch domain containing 4)
- Dpy30 (dpy-30 histone methyltransferase complex regulatory subunit)
- Tmem47 (transmembrane protein 47)
- Tank (TRAF family member-associated NFKB activator)
- Epyc (epiphycan)
- Nampt (nicotinamide phosphoribosyltransferase)
- Usp9x (ubiquitin specific peptidase 9, X-linked)

Transcript models since retired from RefSeq, score 80 or more (1):
- NM_001201373
